Organism: Homo sapiens
Source: DSigDB
Evidence: PubChem bioassay activity

Targets (5):
- AR (androgen receptor): Potency 44.1757 uM; Potency 48.9662 uM; Ratio Potency (uM) 48.9662 uM; AR Potency (uM) 68.5896 uM
- ESR1 (estrogen receptor 1): ER Potency (uM) 29.2773 uM; Potency 30.6379 uM; Potency 61.8773 uM; ER Potency (uM) 68.5896 uM
- NR3C1 (nuclear receptor subfamily 3 group C member 1): Potency 43.6412 uM
- CYP19A1 (cytochrome P450 family 19 subfamily A member 1): Potency 27.6396 uM; Potency 48.5577 uM
- CYP3A4 (cytochrome P450 family 3 subfamily A member 4): Potency 0.5012 uM

Compound: Tebuconazole
